Gene set: 20068086-ST1-3
Species: Homo sapiens
Database: Harmonizome dataset GeneSigDB Published Gene Signatures
Study: PMID:20068086
Link: http://genesigdb.org/genesigdb/signaturedetail.jsp?signatureId=20068086-ST1-3
Set type: PubMedID
Association: gene-PubMedID associations by PubMedID of publication reporting gene signature
Measurement: association by data aggregation

Genes (23):
- RNF24 (ring finger protein 24)
- DAAM1 (dishevelled associated activator of morphogenesis 1)
- RUVBL1 (RuvB like AAA ATPase 1)
- RSL1D1 (ribosomal L1 domain containing 1)
- RPL13 (ribosomal protein L13)
- DDX28 (DEAD-box helicase 28)
- MTHFD2 (methylenetetrahydrofolate dehydrogenase (NADP+ dependent) 2, methenyltetrahydrofolate cyclohydrolase)
- FYN (FYN proto-oncogene, Src family tyrosine kinase)
- NELFA (negative elongation factor complex member A)
- TRAP1 (TNF receptor associated protein 1)
- GCN1 (GCN1 activator of EIF2AK4)
- PMM2 (phosphomannomutase 2)
- APRT (adenine phosphoribosyltransferase)
- STOML2 (stomatin like 2)
- RNPS1 (RNA binding protein with serine rich domain 1)
- PHB2 (prohibitin 2)
- AUH (AU RNA binding methylglutaconyl-CoA hydratase)
- DST (dystonin)
- ATRN (attractin)
- TSFM (Ts translation elongation factor, mitochondrial)
- RNF11 (ring finger protein 11)
- TUFM (Tu translation elongation factor, mitochondrial)
- NPM3 (nucleophosmin/nucleoplasmin 3)
